doxepin
Rattus norvegicus, DrugCentral

Targets (16):
- Htr1d (5-hydroxytryptamine receptor 1D): pIC50 6.7; gpcr
- Htr5a (5-hydroxytryptamine receptor 5A): pIC50 6.7; gpcr
- Adra1b (adrenoceptor alpha 1B): pKi 7.481; gpcr
- Htr1b (5-hydroxytryptamine receptor 1B): pIC50 6.7; gpcr
- Htr2a (5-hydroxytryptamine receptor 2A): pIC50 6.7; gpcr
- Htr7 (5-hydroxytryptamine receptor 7): pIC50 6.7; gpcr
- Htr3b (5-hydroxytryptamine receptor 3B): pIC50 6.7; gpcr
- Htr5b (5-hydroxytryptamine (serotonin) receptor 5B): pIC50 6.7; gpcr
- Htr2c (5-hydroxytryptamine receptor 2C): pIC50 6.7; gpcr
- Htr6 (5-hydroxytryptamine receptor 6): pIC50 6.7; gpcr
- Htr2b (5-hydroxytryptamine receptor 2B): pIC50 6.7; gpcr
- Htr1f (5-hydroxytryptamine receptor 1F): pIC50 6.7; gpcr
- Htr4 (5-hydroxytryptamine receptor 4): pIC50 6.7; gpcr
- Htr1a (5-hydroxytryptamine receptor 1A): pIC50 6.7; gpcr
- Htr3a (5-hydroxytryptamine receptor 3A): pIC50 6.7; gpcr
- Adra1a (adrenoceptor alpha 1A): pIC50 11; gpcr
